Organism: Homo sapiens
Source: DISEASES (Jensen lab), knowledge channel; confidence from 1 to 5

Genes annotated directly (7):
- ACTB (actin beta): confidence 2, AmyCo
- KRT5 (keratin 5): confidence 3, AmyCo
- KRT14 (keratin 14): confidence 3, AmyCo
- ACTG1 (actin gamma 1): confidence 2, AmyCo
- KRT1 (keratin 1): confidence 3, AmyCo
- SAA1 (serum amyloid A1): confidence 4, AmyCo
- SAA2 (serum amyloid A2): confidence 4, AmyCo

Genes annotated directly: confidence 5, MedlinePlus (65):
- AAMP (angio associated migratory cell protein)
- ABCB7 (ATP binding cassette subfamily B member 7)
- ADAMTS13 (ADAM metallopeptidase with thrombospondin type 1 motif 13)
- ALAS2 (5'-aminolevulinate synthase 2)
- AMN (amnion associated transmembrane protein)
- ASXL1 (ASXL transcriptional regulator 1)
- ATRX (ATRX chromatin remodeler)
- BRAF (B-Raf proto-oncogene, serine/threonine kinase)
- CALR (calreticulin)
- CCND1 (cyclin D1)
- CSF3R (colony stimulating factor 3 receptor)
- CUBN (cubilin)
- CXCR4 (C-X-C motif chemokine receptor 4)
- DNMT3A (DNA methyltransferase 3 alpha)
- ELANE (elastase, neutrophil expressed)
- F10 (coagulation factor X)
- F11 (coagulation factor XI)
- F13A1 (coagulation factor XIII A chain)
- F13B (coagulation factor XIII B chain)
- F7 (coagulation factor VII)
- FAAP100 (FA core complex associated protein 100)
- FANCM (FA complementation group M)
- FCRL4 (Fc receptor like 4)
- FGA (fibrinogen alpha chain)
- FGB (fibrinogen beta chain)
- FGFR3 (fibroblast growth factor receptor 3)
- FGG (fibrinogen gamma chain)
- FIP1L1 (factor interacting with PAPOLA and CPSF1)
- G6PC3 (glucose-6-phosphatase catalytic subunit 3)
- GFI1 (growth factor independent 1 transcriptional repressor)
- GP6 (glycoprotein VI platelet)
- HAX1 (HCLS1 associated protein X-1)
- IDH1 (isocitrate dehydrogenase (NADP(+)) 1)
- IDH2 (isocitrate dehydrogenase (NADP(+)) 2)
- IRF4 (interferon regulatory factor 4)
- ITGA2B (integrin subunit alpha 2b)
- ITGB3 (integrin subunit beta 3)
- JAGN1 (jagunal vesicle mediated transporter 1)
- JAK2 (Janus kinase 2)
- KAT6B (lysine acetyltransferase 6B)
- KIT (KIT proto-oncogene, receptor tyrosine kinase)
- LIG4 (DNA ligase 4)
- MAF (MAF bZIP transcription factor)
- MPL (MPL proto-oncogene, thrombopoietin receptor)
- MYD88 (MYD88 innate immune signal transduction adaptor)
- MYH9 (myosin heavy chain 9)
- NBEAL2 (neurobeachin like 2)
- ORAI1 (ORAI calcium release-activated calcium modulator 1)
- PDGFRA (platelet derived growth factor receptor alpha)
- PWWP3A (PWWP domain containing 3A, DNA repair factor)
- RPL31 (ribosomal protein L31)
- RPL36 (ribosomal protein L36)
- RPS15 (ribosomal protein S15)
- RPS27A (ribosomal protein S27a)
- RUNX1 (RUNX family transcription factor 1)
- SERPINC1 (serpin family C member 1)
- SRSF2 (serine and arginine rich splicing factor 2)
- STIM1 (stromal interaction molecule 1)
- TCIRG1 (T cell immune regulator 1, ATPase H+ transporting V0 subunit a3)
- TET2 (tet methylcytosine dioxygenase 2)
- THPO (thrombopoietin)
- TRNT1 (tRNA nucleotidyl transferase 1)
- VPS45 (vacuolar protein sorting 45 homolog)
- VWF (von Willebrand factor)
- WAS (WASP actin nucleation promoting factor)

Genes annotated directly: confidence 4, UniProtKB-KW (35):
ACSL4 ADA AK1 ALDOA AMMECR1 ATP11C BPGM CD59 CPOX EPB41 EPO F9 G6PD GCLC GPI GSR GSS HEATR3 HK1 HRG KCNE5 KCNN4 LPIN2 PGK1 PIEZO1
PLG RHAG RPL18 RPL35 RPS15A SLC19A1 SLC2A1 THBD TPI1 VPS4A

Genes annotated directly: confidence 5, MedlinePlus | confidence 4, UniProtKB-KW (64):
- HBA1 (hemoglobin subunit alpha 1)
- TSR2 (TSR2 ribosome maturation factor)
- RPL35A (ribosomal protein L35a)
- RPS24 (ribosomal protein S24)
- PROC (protein C, inactivator of coagulation factors Va and VIIIa)
- SEC23B (SEC23 homolog B, COPII component)
- RACGAP1 (Rac GTPase activating protein 1)
- RPS27 (ribosomal protein S27)
- ANK1 (ankyrin 1)
- FANCA (FA complementation group A)
- VHL (von Hippel-Lindau tumor suppressor)
- EPAS1 (endothelial PAS domain protein 1)
- HBB (hemoglobin subunit beta)
- GP1BB (glycoprotein Ib platelet subunit beta)
- RPS7 (ribosomal protein S7)
- RPS17 (ribosomal protein S17)
- KLF1 (KLF transcription factor 1)
- RAD51C (RAD51 paralog C)
- FANCL (FA complementation group L)
- PALB2 (partner and localizer of BRCA2)
- RAD51 (RAD51 recombinase)
- RPS26 (ribosomal protein S26)
- FANCE (FA complementation group E)
- EPOR (erythropoietin receptor)
- CDAN1 (codanin 1)
- MAD2L2 (mitotic arrest deficient 2 like 2)
- HBA2 (hemoglobin subunit alpha 2)
- PKLR (pyruvate kinase L/R)
- UBE2T (ubiquitin conjugating enzyme E2 T)
- FANCC (FA complementation group C)
- RPL5 (ribosomal protein L5)
- XRCC2 (X-ray repair cross complementing 2)
- SLC4A1 (solute carrier family 4 member 1 (Diego blood group))
- RFWD3 (ring finger and WD repeat domain 3)
- RPS19 (ribosomal protein S19)
- F5 (coagulation factor V)
- ERCC4 (ERCC excision repair 4, endonuclease catalytic subunit)
- EPB42 (erythrocyte membrane protein band 4.2)
- GATA1 (GATA binding protein 1)
- FANCG (FA complementation group G)
- GP1BA (glycoprotein Ib platelet subunit alpha)
- KIF23 (kinesin family member 23)
- RPS29 (ribosomal protein S29)
- FANCD2 (FA complementation group D2)
- RPL11 (ribosomal protein L11)
- RPL15 (ribosomal protein L15)
- FANCF (FA complementation group F)
- BRCA1 (BRCA1 DNA repair associated)
- RPS28 (ribosomal protein S28)
- BRCA2 (BRCA2 DNA repair associated)
- SLX4 (SLX4 structure-specific endonuclease subunit)
- EGLN1 (egl-9 family hypoxia inducible factor 1)
- RPS10 (ribosomal protein S10)
- CDIN1 (CDAN1 interacting nuclease 1)
- PROS1 (protein S)
- SPTA1 (spectrin alpha, erythrocytic 1)
- F2 (coagulation factor II, thrombin)
- SPTB (spectrin beta, erythrocytic)
- BRIP1 (BRCA1 interacting DNA helicase 1)
- RPL26 (ribosomal protein L26)
- RPL27 (ribosomal protein L27)
- GP9 (glycoprotein IX platelet)
- FANCI (FA complementation group I)
- FANCB (FA complementation group B)

Further genes annotated to more specific terms (128):
- AANAT (aralkylamine N-acetyltransferase)
- AARS1 (alanyl-tRNA synthetase 1)
- ABCA3 (ATP binding cassette subfamily A member 3)
- ABCC6 (ATP binding cassette subfamily C member 6)
- ABL1 (ABL proto-oncogene 1, non-receptor tyrosine kinase)
- ACVRL1 (activin A receptor like type 1)
- ADAMTS2 (ADAM metallopeptidase with thrombospondin type 1 motif 2)
- AEBP1 (AE binding protein 1)
- ANGPTL3 (angiopoietin like 3)
- AP3B1 (adaptor related protein complex 3 subunit beta 1)
- AP3D1 (adaptor related protein complex 3 subunit delta 1)
- APOB (apolipoprotein B)
- ARHGAP32 (Rho GTPase activating protein 32)
- B2M (beta-2-microglobulin)
- B3GALT6 (beta-1,3-galactosyltransferase 6)
- B4GALT7 (beta-1,4-galactosyltransferase 7)
- BCR (BCR activator of RhoGEF and GTPase)
- BLOC1S3 (biogenesis of lysosomal organelles complex 1 subunit 3)
- BLOC1S5 (biogenesis of lysosomal organelles complex 1 subunit 5)
- BLOC1S6 (biogenesis of lysosomal organelles complex 1 subunit 6)
- BSX (brain specific homeobox)
- BTK (Bruton tyrosine kinase)
- C1GALT1C1 (C1GALT1 specific chaperone 1)
- C1R (complement C1r)
- C1S (complement C1s)
- C3 (complement C3)
- CARD11 (caspase recruitment domain family member 11)
- CBFB (core-binding factor subunit beta)
- CCM2 (CCM2 scaffold protein)
- CD19 (CD19 molecule)
- CD40LG (CD40 ligand)
- CD46 (CD46 molecule)
- CD81 (CD81 molecule)
- CFB (complement factor B)
- CFH (complement factor H)
- CFHR1 (complement factor H related 1)
- CFHR3 (complement factor H related 3)
- CFHR5 (complement factor H related 5)
- CFI (complement factor I)
- CHST14 (carbohydrate sulfotransferase 14)
- CLPB (ClpB family mitochondrial disaggregase)
- COL12A1 (collagen type XII alpha 1 chain)
- COL1A1 (collagen type I alpha 1 chain)
- COL1A2 (collagen type I alpha 2 chain)
- COL3A1 (collagen type III alpha 1 chain)
- COL5A1 (collagen type V alpha 1 chain)
- COL5A2 (collagen type V alpha 2 chain)
- CR2 (complement C3d receptor 2)
- CYBA (cytochrome b-245 alpha chain)
- CYBB (cytochrome b-245 beta chain)
- CYBC1 (cytochrome b-245 chaperone 1)
- DCLRE1C (DNA cross-link repair 1C)
- DGKE (diacylglycerol kinase epsilon)
- DNAJC21 (DnaJ heat shock protein family (Hsp40) member C21)
- DSE (dermatan sulfate epimerase)
- DTNBP1 (dystrobrevin binding protein 1)
- EFL1 (elongation factor like GTPase 1)
- ENG (endoglin)
- ETS1 (ETS proto-oncogene 1, transcription factor)
- FKBP14 (FKBP prolyl isomerase 14)
- FLI1 (Fli-1 proto-oncogene, ETS transcription factor)
- FLNA (filamin A)
- FLT3 (fms related receptor tyrosine kinase 3)
- GDF2 (growth differentiation factor 2)
- HPS1 (HPS1 biogenesis of lysosomal organelles complex 3 subunit 1)
- HPS3 (HPS3 biogenesis of lysosomal organelles complex 2 subunit 1)
- HPS4 (HPS4 biogenesis of lysosomal organelles complex 3 subunit 2)
- HPS5 (HPS5 biogenesis of lysosomal organelles complex 2 subunit 2)
- HPS6 (HPS6 biogenesis of lysosomal organelles complex 2 subunit 3)
- hsa-miR-145-5p
- hsa-miR-146a-5p
- ICOS (inducible T cell costimulator)
- IKZF1 (IKAROS family zinc finger 1)
- IL21 (interleukin 21)
- IL7R (interleukin 7 receptor)
- KDM6A (lysine demethylase 6A)
- KMT2D (lysine methyltransferase 2D)
- KRAS (KRas proto-oncogene, GTPase)
- KRIT1 (KRIT1 ankyrin repeat containing)
- LBR (lamin B receptor)
- LRBA (LPS responsive beige-like anchor protein)
- LYST (lysosomal trafficking regulator)
- MAGT1 (magnesium transporter 1)
- MS4A1 (membrane spanning 4-domains A1)
- MTTP (microsomal triglyceride transfer protein)
- MVK (mevalonate kinase)
- MYH11 (myosin heavy chain 11)
- NCF1 (neutrophil cytosolic factor 1)
- NCF2 (neutrophil cytosolic factor 2)
- NCF4 (neutrophil cytosolic factor 4)
- NFKB1 (nuclear factor kappa B subunit 1)
- NFKB2 (nuclear factor kappa B subunit 2)
- NPM1 (nucleophosmin 1)
- NRAS (NRAS proto-oncogene, GTPase)
- NRGN (neurogranin)
- NUMA1 (nuclear mitotic apparatus protein 1)
- PCSK9 (proprotein convertase subtilisin/kexin type 9)
- PDCD10 (programmed cell death 10)
- PIGA (phosphatidylinositol glycan anchor biosynthesis class A)
- PIGT (phosphatidylinositol glycan anchor biosynthesis class T)
- PLOD1 (procollagen-lysine,2-oxoglutarate 5-dioxygenase 1)
- PML (PML nuclear body scaffold)
- PRDM5 (PR/SET domain 5)
- PRKCD (protein kinase C delta)
- RAG1 (recombination activating 1)
- RAG2 (recombination activating 2)
- RARA (retinoic acid receptor alpha)
- RBM8A (RNA binding motif protein 8A)
- RPS14 (ribosomal protein S14)
- RUNX1T1 (RUNX1 partner transcriptional co-repressor 1)
- SBDS (SBDS ribosome maturation factor)
- SLC19A2 (solute carrier family 19 member 2)
- SLC39A13 (solute carrier family 39 member 13)
- SLC40A1 (solute carrier family 40 member 1)
- SLC46A1 (solute carrier family 46 member 1)
- SMAD4 (SMAD family member 4)
- SRP54 (signal recognition particle 54)
- STAT3 (signal transducer and activator of transcription 3)
- STAT5B (signal transducer and activator of transcription 5B)
- TBXAS1 (thromboxane A synthase 1)
- THBS2 (thrombospondin 2)
- TNFRSF13B (TNF receptor superfamily member 13B)
- TNFRSF13C (TNF receptor superfamily member 13C)
- TNXB (tenascin XB)
- USB1 (U6 snRNA biogenesis phosphodiesterase 1)
- ZBTB16 (zinc finger and BTB domain containing 16)
- ZNF341 (zinc finger protein 341)
- ZNF469 (zinc finger protein 469)

Term: hematopoietic system disease
A disease of anatomical entity that has material basis in hematopoietic cells.
Identifier: DOID:74
Synonyms: Blood Disease; blood diseases; blood disorder; blood dyscrasia; disease of haematopoietic system; disease of hematopoietic system
Parent terms: is a disease of anatomical entity; is a Hemic and Lymphatic Diseases
Child terms with annotated genes: Kabuki syndrome (2); blood coagulation disease (107); anemia (116); bone marrow disease (87); blood protein disease (37); polycythemia (8); Hematologic Neoplasms (56); acanthocytosis (4); leukocyte disease (48)
